# Wolffian tumor

Organism: Homo sapiens
Source: Enrichr library Rare Diseases AutoRIF ARCHS4 Predictions
Set type: genes associated with a disease
Resource: https://amp.pharm.mssm.edu/geneshot/

Genes (200):
SORT1, DOCK1, PTPRG, PPARGC1A, BMPR2, HMX1, ANKRD50, ARHGEF12, MARCKSL1, SPTAN1, RPS6KA2, HNRNPU, CABLES1, PPFIBP1, FBXL19, SLC26A7, APP, FLT4, CAMSAP2, CRACD, PLEKHG1, GNB1, RAI1, CD93, SH3PXD2B,
DIP2B, UMOD, SPG7, NT5DC3, TYRP1, SPAG9, GTF2I, CANX, MAGEB3, TMEM26, ERC1, INHA, GPR161, ANXA5, CDC42BPB, MIB1, HEY1, TRPM1, ZFYVE9, TFAP2A, HOXB8, HSPG2, OCA2, CLCNKA, RP11-3K24.2,
CTNNA1, TYR, EFNB2, DOCK9, CALR, AC009336.19, CHST3, FLT1, NQO1, LONRF2, CTD-2182N23.1, HOXD8, NEO1, CSNK1E, GJA4, PLVAP, AFAP1L2, DCHS1, TANC1, GPX3, COL11A1, ATP2B4, MTCL2, PANK3, TWF1,
MCAM, FSCN1, LAMC1, VGLL4, ITGA9, ADGRL2, AP2B1, COL9A3, TPO, FKBP9, GPS1, AFF4, GNG12, GATA4, HMG20B, KIF5B, CITED1, CHD4, ADAM10, GPR143, GALNT18, DAB2, SLC12A1, BIRC7, SENP3,
ECE1, JCAD, BCL6B, NAV2, MACF1, VAT1, PTPRM, SLC24A5, FAM168B, TEK, PRRC2B, PTTG1IP, PAFAH1B1, ABL1, MEGF8, DYNC2H1, MITF, CLTC, BACE2, PPP6R3, UNC5B, AKT3, HOXD4, USP22, L1CAM,
CDK2, FAT4, TG, CAND1, MTMR2, DPYSL3, AC006116.14, SASH1, TBC1D7, PMEL, TIE1, HUWE1, WDFY3, DLL4, COL4A1, CLCN5, ADAMTS9, TSHR, SLC45A2, KIRREL1, SLC35F2, HOXD9, PCDH12, PHACTR1, DYNC1H1,
CAPRIN1, TTYH3, NDST1, CDH5, LIFR, SPMIP2, SLC5A3, PTPN11, NARS2, EXOC6B, MATR3, MPDZ, NF1, HOXC4, COL4A2, KCNJ16, TRIO, SPIN1, FAM168A, ZNF704, TBX1, EXOC3, FADS2, HS6ST1, PPIC,
GTF3C1, TBC1D16, RASIP1, PTPRS, GTF2IP4, MLANA, AQP2, CLIC4, GNL1, PTPRU, SPTBN1, RYK, FOXE1, CLEC14A, CDH16, SLC26A4, PTMS, GOLIM4, NCKAP1, TJP1, MMRN2, ARHGAP35, ATP2C1, YWHAE, AFAP1L1
